Organism: Mus musculus
Source: miEAA, GO Annotations indirect mature

microRNAs (36):
- mmu-let-7b-5p
- mmu-miR-10a-5p
- mmu-miR-10b-5p
- mmu-miR-135a-2-3p
- mmu-miR-136-5p
- mmu-miR-140-5p
- mmu-miR-149-5p
- mmu-miR-15a-5p
- mmu-miR-181a-5p
- mmu-miR-1953
- mmu-miR-200a-3p
- mmu-miR-200b-3p
- mmu-miR-200c-3p
- mmu-miR-297a-5p
- mmu-miR-298-5p
- mmu-miR-301b-3p
- mmu-miR-3057-3p
- mmu-miR-3067-5p
- mmu-miR-3082-5p
- mmu-miR-3090-3p
- mmu-miR-30e-5p
- mmu-miR-3100-5p
- mmu-miR-340-5p
- mmu-miR-342-3p
- mmu-miR-365-3p
- mmu-miR-377-3p
- mmu-miR-384-3p
- mmu-miR-425-5p
- mmu-miR-450b-3p
- mmu-miR-466a-3p
- mmu-miR-466d-3p
- mmu-miR-5113
- mmu-miR-541-5p
- mmu-miR-590-3p
- mmu-miR-7b-5p
- mmu-miR-876-3p

microRNA set: reelin-mediated signaling pathway (GO:0038026)
